# regulation of insulin-like growth factor receptor signaling pathway (GO:0043567)

Organism: Danio rerio
Source: FishEnrichr library GO Biological Process 2018
Set type: genes annotated to a Gene Ontology biological process

Genes (9):
igfbp3, igfbp1a, igfbp2b, igfbp1b, igfbp6b, igfbp2a, igfbp5a, igfbp6a, igfbp5b
